Organism: Mus musculus
Source: Alliance of Genome Resources curated wild-type expression
Aspect: anatomical structure

Genes expressed here (90):
- Gpx3 (glutathione peroxidase 3): (TS23, RNA in situ) PMID:21267068
- Hand2 (heart and neural crest derivatives expressed 2): (TS20, RNA in situ) PMID:10679931; (TS22, RNA in situ) PMID:10679931
- Popdc1 (popeye domain cAMP effector 1): (TS23, RNA in situ) PMID:21267068
- Shox2 (SHOX homeobox 2): (TS19, RT-PCR) PMID:23455426
- Dkk1 (dickkopf WNT signaling pathway inhibitor 1): (TS20, RNA in situ) PMID:10495270
- Tgfb1i1 (transforming growth factor beta 1 induced transcript 1): (TS22, RNA in situ) PMID:11437454
- Wnt1 (WNT family member 1): (TS19, RNA in situ) PMID:35831952
- Cav1 (caveolin 1, caveolae protein): (TS28, RT-PCR) PMID:33706013; (TS20, RT-PCR) PMID:33706013; 2 more
- Wnt2 (WNT family member 2): (TS19, RNA in situ) PMID:35831952
- Miat (myocardial infarction associated transcript (non-protein coding)): (TS28, RT-PCR) PMID:31678627; (TS20, RT-PCR) PMID:31678627; 4 more
- Tbx5 (T-box 5): (TS24, RNA in situ) PMID:36071107; (TS21, RNA in situ) PMID:11555635
- Gata6 (GATA binding protein 6): (TS19, immunohistochemistry) PMID:14516673; (TS23, immunohistochemistry) PMID:14516673
- Bvht (braveheart long non-coding RNA): (TS22, RT-PCR) PMID:31678627; (TS20, RT-PCR) PMID:31678627; 4 more
- H19 (H19, imprinted maternally expressed transcript): (TS24, RT-PCR) PMID:31678627; (TS27, RT-PCR) PMID:31678627; 4 more
- Wnt4 (WNT family member 4): (TS19, RNA in situ) PMID:35831952
- Trim72 (tripartite motif-containing 72): (TS28, western) PMID:20466981
- Lyve1 (lymphatic vessel endothelial hyaluronan receptor 1): (TS22, immunohistochemistry) PMID:18816838
- Pdgfra (platelet derived growth factor receptor, alpha polypeptide): (TS22, RNA in situ) PMID:7502236
- Csrp2 (cysteine and glycine-rich protein 2): (TS19, RNA in situ) PMID:11748300
- Myoz2 (myozenin 2): (TS28, RNA in situ) PMID:11114196
- Wnt3 (WNT family member 3): (TS19, RNA in situ) PMID:35831952
- Gsc (goosecoid homeobox): (TS21, RNA in situ) PMID:10330498; (TS20, RNA in situ) PMID:10330498
- Atoh8 (atonal bHLH transcription factor 8): (TS24, knock-in reporter) PMID:23836893; (TS27, knock-in reporter) PMID:23836893; 1 more
- D030025E07Rik (RIKEN cDNA D030025E07 gene): (TS28, RT-PCR) PMID:34861058; (TS26, RT-PCR) PMID:34861058; 4 more
- Mfap2 (microfibrillar-associated protein 2): (TS22, RT-PCR) PMID:33706013
- Has2 (hyaluronan synthase 2): (TS22, RT-PCR) PMID:33706013
- Isl1 (ISL1 transcription factor, LIM/homeodomain): (TS19, RT-PCR) PMID:23455426
- Actc1 (actin, alpha, cardiac muscle 1): (TS22, knock-in reporter) PMID:25605943
- Gata3 (GATA binding protein 3): (TS23, RT-PCR) PMID:18955134; (TS25, RT-PCR) PMID:18955134
- Wnt6 (WNT family member 6): (TS19, RNA in situ) PMID:35831952
- Myl3 (myosin, light polypeptide 3): (TS20, RNA in situ) PMID:10679931
- Unc13c (unc-13 homolog C): (TS22, RT-PCR) PMID:33706013
- Mtus2 (microtubule associated tumor suppressor candidate 2): (TS22, RNA in situ) PMID:19806667; (TS20, RNA in situ) PMID:19806667; 1 more
- Fkbp10 (FK506 binding protein 10): (TS22, RT-PCR) PMID:33706013; (TS28, RT-PCR) PMID:33706013
- Myl1 (myosin, light polypeptide 1): (TS19, RNA in situ) PMID:9689582; (TS28, RT-PCR) PMID:7721942; 3 more
- Speg (SPEG complex locus): (TS19, knock-in reporter) PMID:19118250; (TS26, knock-in reporter) PMID:19118250; 1 more
- Megf10 (multiple EGF-like-domains 10): (TS20, RT-PCR) PMID:33706013
- 2010110K18Rik (RIKEN cDNA 2010110K18 gene): (TS24, RT-PCR) PMID:34861058; (TS26, RT-PCR) PMID:34861058; 4 more
- Adamts10 (ADAM metallopeptidase with thrombospondin type 1 motif 10): (TS28, knock-in reporter) PMID:30201140
- Wnt9b (WNT family member 9B): (TS19, RNA in situ) PMID:35831952
- Gm44934: (TS24, RT-PCR) PMID:34861058; (TS26, RT-PCR) PMID:34861058; 4 more
- Gm19656 (predicted gene, 19656): (TS24, RT-PCR) PMID:34861058; (TS26, RT-PCR) PMID:34861058; 4 more
- Kit (Kit proto-oncogene receptor tyrosine kinase): (TS22, immunohistochemistry) PMID:26438843
- Vsnl1 (visinin-like 1): (TS19, RNA in situ) PMID:22138150; (TS26, immunohistochemistry) PMID:22138150; 5 more
- Wnt10b (WNT family member 10B): (TS19, RNA in situ) PMID:35831952
- Prss35 (serine protease 35): (TS22, RT-PCR) PMID:33706013
- Carmn (cardiac mesoderm enhancer-associated non-coding RNA): (TS26, RT-PCR) PMID:31678627; (TS24, RT-PCR) PMID:31678627; 4 more
- Gm45188: (TS24, RT-PCR) PMID:34861058; (TS26, RT-PCR) PMID:34861058; 4 more
- Per1 (period circadian clock 1): (TS24, immunohistochemistry) PMID:35149920
- Dkk3 (dickkopf WNT signaling pathway inhibitor 3): (TS20, RNA in situ) PMID:10495270
- Myl4 (myosin, light polypeptide 4): (TS24, RNA in situ) PMID:10679931; (TS20, RNA in situ) PMID:10679931; 2 more
- Shroom3 (shroom family member 3): (TS28, knock-in reporter) PMID:32511952; (TS20, knock-in reporter) PMID:32511952; 1 more
- Hcn4 (hyperpolarization-activated, cyclic nucleotide-gated K+ 4): (TS20, RNA in situ) PMID:14643687; (TS28, RNA in situ) PMID:14643687
- Myl7 (myosin, light polypeptide 7, regulatory): (TS23, immunohistochemistry) PMID:26822476; (TS22, RNA in situ) PMID:10679931; 3 more
- Wnt5b (WNT family member 5B): (TS19, RNA in situ) PMID:35831952
- Slc8a1 (solute carrier family 8 (sodium/calcium exchanger), member 1): (TS22, knock-in reporter) PMID:11344090
- Ccdc3 (coiled-coil domain containing 3): (TS22, RT-PCR) PMID:33706013
- Hopx (HOP homeobox): (TS20, RNA in situ) PMID:12297045; (TS19, knock-in reporter) PMID:12297045
- Armh4 (armadillo-like helical domain containing 4): (TS20, RNA in situ) PMID:31655130
- Adgrg6 (adhesion G protein-coupled receptor G6): (TS19, RNA in situ) PMID:24082093
- Mybpc3 (myosin binding protein C, cardiac): (TS26, RNA in situ) PMID:9440712
- Katnb1 (katanin p80 (WD40-containing) subunit B 1): (TS19, knock-in reporter) PMID:28791777
- Wnt16 (WNT family member 16): (TS19, RNA in situ) PMID:35831952
- Ahsg (alpha-2-HS-glycoprotein): (TS23, RNA in situ) PMID:21267068
- Pitx2 (paired-like homeodomain transcription factor 2): (TS21, immunohistochemistry) PMID:25896281; (TS25, immunohistochemistry) PMID:25896281; 4 more
- Ifitm3 (interferon induced transmembrane protein 3): (TS20, RT-PCR) PMID:33706013
- Igfbp5 (insulin-like growth factor binding protein 5): (TS28, RT-PCR) PMID:33706013; (TS20, RT-PCR) PMID:33706013; 1 more
- Wnt10a (WNT family member 10A): (TS19, RNA in situ) PMID:35831952
- Wnt5a (WNT family member 5A): (TS19, RNA in situ) PMID:35831952
- Fendrr (Foxf1 adjacent non-coding developmental regulatory RNA): (TS26, RT-PCR) PMID:31678627; (TS24, RT-PCR) PMID:31678627; 4 more
- Grk2 (G protein-coupled receptor kinase 2): (TS24, RNA in situ) PMID:11044616
- 9030622O22Rik (RIKEN cDNA 9030622O22 gene): (TS24, RT-PCR) PMID:31678627; (TS20, RT-PCR) PMID:31678627; 4 more
- Lratd1 (LRAT domain containing 1): (TS20, RT-PCR) PMID:33706013
- Wnt8a (WNT family member 8A): (TS20, RT-PCR) PMID:34861058; (TS26, RT-PCR) PMID:34861058; 4 more
- Kcne1 (potassium voltage-gated channel, Isk-related subfamily, member 1): (TS27, knock-in reporter) PMID:12741710; (TS19, knock-in reporter) PMID:12741710
- Wnt7b (WNT family member 7B): (TS19, RNA in situ) PMID:35831952
- Nr2f2 (nuclear receptor subfamily 2, group F, member 2): (TS22, RT-PCR) PMID:33706013; (TS28, RT-PCR) PMID:33706013
- Scn1b (sodium channel, voltage-gated, type I, beta): (TS27, immunohistochemistry) PMID:15721864
- Sgo1 (shugoshin 1): (TS20, knock-in reporter) PMID:28465207; (TS20, immunohistochemistry) PMID:28465207
- Wnt2b (wingless-type MMTV integration siteWNT): (TS19, RNA in situ) PMID:35831952
- Oasl2 (2'-5' oligoadenylate synthetase-like 2): (TS22, RT-PCR) PMID:33706013; (TS20, RT-PCR) PMID:33706013
- Myh6 (myosin, heavy polypeptide 6, cardiac muscle, alpha): (TS22, RNA in situ) PMID:10679931; (TS20, RNA in situ) PMID:10679931; 1 more
- Nppa (natriuretic peptide type A): (TS22, RNA in situ) PMID:2962900; (TS20, RNA in situ) PMID:11555635; 1 more
- Tbx20 (T-box 20): (TS20, RNA in situ) PMID:11118890; (TS27, RNA in situ) PMID:10940636
- Ntn1 (netrin 1): (TS20, knock-in reporter) PMID:40578544; (TS28, RT-PCR) PMID:33706013; 3 more
- Wnt7a (WNT family member 7A): (TS19, RNA in situ) PMID:35831952
- Dennd2b (DENN domain containing 2B): (TS19, RNA in situ) PMID:19843505
- Mcf2l (mcf.2 transforming sequence-like): (TS20, RT-PCR) PMID:33706013; (TS28, RT-PCR) PMID:33706013
- Wnt9a (WNT family member 9A): (TS19, RNA in situ) PMID:35831952
- Wnt11 (WNT family member 11): (TS20, RT-PCR) PMID:34861058; (TS28, RT-PCR) PMID:34861058; 5 more

Further genes annotated to more specific terms (27):
Adamts15, Ccn2, Cxcr4, Ednrb, Eng, Erbb3, Foxc1, Gata4, Gja4, Irx5, Kdr, Lrrc10, Nkx2-5, Nrg1, Nrp1, Osr1, Pcgf1, Pdpn, Pecam1, Postn, Slit3, Spred2, Srf, Tbx3, Tll1,
Tnnt2, Vcan

Structure: right atrium
Identifier: EMAPA:17321
Parent terms: part of heart atrium
Child terms with annotated genes: right atrium auricular region (5); right atrium endocardial lining (12); right atrium cardiac muscle (13); right atrium valve (14)
